autosomal dominant intellectual developmental disorder 58
Xenopus tropicalis, Alliance of Genome Resources disease annotations

An autosomal dominant intellectual developmental disorder that has material basis in heterozygous mutation in the SET gene on chromosome 9q34.

Identifier: DOID:0061032
Synonyms: Autosomal Dominant Mental Retardation 58; INTELLECTUAL DISABILITY, AUTOSOMAL DOMINANT 58; MRD58
Parent terms: is a autosomal dominant intellectual developmental disorder
Evidence codes: IEA electronic annotation

Associated genes (1):
- set (SET nuclear proto-oncogene): implicated via orthology, IEA based on SET (Hsa)
